PE(22:4(7Z,10Z,13Z,16Z)/22:5(4Z,7Z,10Z,13Z,16Z))
Homo sapiens, Harmonizome dataset HMDB Metabolites of Enzymes

Link: http://www.hmdb.ca/metabolites/HMDB09603
Set type: metabolite
Association: protein-metabolite associations by manual literature curation
Measurement: association by literature curation

Genes (42):
PLA2G4A, PLA2G2D, PLA2G2E, PLA2G3, ATP11C, ATP8B2, PLD2, ATP10B, PEBP1, PLSCR5, PLA2G6, PLSCR3, CEPT1, ATP9A, PLD4, ATP8B3, ATP8A1, PEMT, ATP11B, ATP10D, ATP8B1, PLTP, ATP8B4, PISD, ATP10A,
ATP11A, PLA2G10, ABHD4, PLA2G2F, ATP8A2, PLA2G12B, PLSCR4, PLA2G4B, PLSCR1, PLA2G1B, NAPEPLD, SELENOI, PLA2G5, PEBP4, PLD3, PLSCR2, PLD1
